Organism: Mus musculus
Source: miEAA, miRTarBase mature

microRNAs (1):
mmu-miR-3065-5p

microRNA set: 2010106E10Rik
